Gene list: mir130a
Species: Homo sapiens
Database: Harmonizome dataset GeneRIF Biological Term Annotations
Set type: biological term
Association: gene-biological term associations from literature-supported statements describing functions of genes
Measurement: association by literature curation

Genes (24):
ABCB1, AQP4, ATG2B, CEBPE, DICER1, HOXA5, IFITM1, IL18, MEOX2, MET, MIR126, MIR130A, MIR155, MIR210, MIR221, MIR222, MIR27B, MIR30C1, MIR323A, MIR326, RUNX3, SMAD4, TGFB1, XIAP
